# MMV007764

Organism: Homo sapiens
Source: DGIdb

Targets (5):
- HTT (huntingtin): DTC
- KCNH2 (potassium voltage-gated channel subfamily H member 2): DTC
- CYP1A2 (cytochrome P450 family 1 subfamily A member 2): DTC
- KDM4A (lysine demethylase 4A): DTC
- CYP2D6 (cytochrome P450 family 2 subfamily D member 6 (gene/pseudogene)): DTC
